Organism: Homo sapiens
Source: ChEA3, GTEx co-expression library
Content: the 300 genes whose expression follows the factor's most closely across GTEx samples

Co-expressed genes (298):
CD70, TNFRSF13B, SLAMF1, LINC00158, CD80, EBI3, MIR155HG, IFNA2, CLEC17A, IRF4, LY75, BTLA, MIR3142HG, LINC01749, CD226, LTA, TLR7, TNFSF9, CCNI2, CD48, XXYLT1-AS2, POU2AF1, MCOLN2, CLECL1, LINC01056,
PAX5, SLAMF7, RAD54B, P2RY10, LINC01307, BCAS4, TMEM277P, GPR15, AICDA, RUMY4, PLEKHG7, IKZF2, TNFRSF8, LINC02539, CSTF3-DT, IL23R, OAS2, LINC01732, BFSP2, WNT10A, IFIH1, FCER2, CCR8, EED, ATAD5,
LINC00996, LGALS14, TNF, RUMY2, SEMA7A, HMSD, CD40, IKZF3, ZNF878, NFKBIE, GCSAM, MCM2, APELA, VASH2, IL21R, PMAIP1, STAP1, LINC01694, SPN, PIK3CD-AS2, PNOC, ZNF318, IL4I1, WDFY4, IFI44L,
LINC01572, FAM215A, TLR10, TNFSF11, GAPDH, ETV3L, TSPAN33, OR2G6, KCNQ5-IT1, SCARNA9, CLNK, ZNF724, GLYATL1B, B3GNT2, ENO1, IFNA13, FAM111B, OAS3, AGPAT5, TRAF3, HMHB1, TNFRSF17, IFNA6, RUMY1, ANGPTL6,
SNX25, TMSB4X, BLNK, HELLS, PIF1, TCL1A, EML2-AS1, MIR5195, LRP8-DT, MND1, TEX9, PPAT, RFX3-DT, CLLU1-AS1, CCR7, TLK1, LINC01058, TNFRSF13C, NEK6, ZNF695, TYMS, HLA-DQA1, RAD51AP1, ESCO2, CLEC2D,
GPR55, CCDC26, E2F7, MIXL1, MIR3681HG, CENPM, XRCC2, RHEBL1, TRAF1, MAD2L1, EAF2, GSDME, ANKRD33B, OSTN-AS1, LINC03040, NUSAP1, PAICS, STAT1, MKI67, IRF5, SGO1, DEPDC1B, EME1, APOBEC3H, BORA,
SASS6, EIF2AK2, RRM2, NUP210, ZCCHC7, HLA-DPB2, RFC3, SPIB, OCSTAMP, OR2T3, ORC6, DLGAP4-AS1, DTL, AP1S3, TIFA, WDHD1, HMX3, CENPH, MTFR2, PGK1, FCRLA, BRCA2, LINC01675, LPXN, ADGRF3,
LINC01215, POLQ, TEC, OR6S1, USP18, FIRRE, KIF2A, ANP32E, PARP1, UBR5, ZC3H12D, PGAM1, BUB1, LACTB2-AS1, MYBL2, NCR2, OR2T10, ITGA4, LINC02090, SLC9A7, TTC41P, TTF2, POU2F2, SEPTIN6, ZBTB32,
CD79A, CHRNA6, BHLHE22, BEND4, MLLT3, NCAPD2, PRPSAP2, RNU5A-1, DUSP2, AURKB, STIL, MACROD2, PCNA, CLLU1, DNA2, ZGRF1, CD274, ENTPD1, GPR174, PLCG2, GINS2, IRAG2, VRK1, LINC00471, FEN1,
ORC1, CPOX, PSIP1, EGOT, RNGTT, IL9R, HVCN1, PIM2, MX1, LINC00426, TEDC2, SIDT1, CCT8, TMEM131L, PRIM1, ALG10, CDC42SE2, EDEM1, IFNG-AS1, INTS2, LINC01619, HMX2, RFC4, GINS4, MNX1-AS1,
SAILR, LINC01033, FANCB, EXO1, OR2T34, UBL7-DT, RAD54L, CCL22, PGBD4, RPA3, TRIM61, CCNF, SH3KBP1, RUFY4, SLAMF6, CCR6, B4GALT6, OFCC1, CDT1, SLX4IP, ZMAT3, TMPO, HESX1, USP41P, AHRR,
SKA1, EDRF1-AS1, PI4K2B, WDR54, ZC3H12C, CENPK, NCAPG, SAMD10, LINC00462, TMEM156, FBXO5, PRDM13, BRI3BP, RAN, DCAF7, SCIMP, WDR76, TOPBP1, BUB1B, PCLAF, APOBEC3G, KIFC1, FCRL5

Transcription factor: NEUROG2 (neurogenin 2)
